Organism: Mus musculus
Source: MSigDB 2026.2.Mm, GO biological process

Members (5):
- Akr1a1 (aldo-keto reductase family 1, member A1)
- Cryl1 (crystallin, lambda 1)
- Dcxr (dicarbonyl L-xylulose reductase)
- Sord (sorbitol dehydrogenase)
- Xylb (xylulokinase homolog (H. influenzae))

Gene set: GOBP_GLUCURONATE_CATABOLIC_PROCESS
glucuronate catabolic process
Exact source: GO:0006064
